Organism: Homo sapiens
Source: Harmonizome dataset GO Molecular Function Annotations 2025
Set type: molecular function
Association: gene-molecular function associations from curated gene annotations
Measurement: association by literature curation

Genes (34):
- CNOT1 (CCR4-NOT transcription complex subunit 1)
- CNOT2 (CCR4-NOT transcription complex subunit 2)
- CNOT6 (CCR4-NOT transcription complex subunit 6)
- CNOT6L (CCR4-NOT transcription complex subunit 6 like)
- CNOT7 (CCR4-NOT transcription complex subunit 7)
- CNOT8 (CCR4-NOT transcription complex subunit 8)
- DIS3 (DIS3 exosome endoribonuclease and 3'-5' exoribonuclease)
- DIS3L (DIS3 like exosome 3'-5' exoribonuclease)
- DIS3L2 (DIS3 like 3'-5' exoribonuclease 2)
- ERI1 (exoribonuclease 1)
- ERI2 (ERI1 exoribonuclease family member 2)
- EXD2 (exonuclease 3'-5' domain containing 2)
- EXOSC10 (exosome component 10)
- EXOSC2 (exosome component 2)
- EXOSC3 (exosome component 3)
- EXOSC4 (exosome component 4)
- EXOSC5 (exosome component 5)
- EXOSC7 (exosome component 7)
- EXOSC9 (exosome component 9)
- HELZ2 (helicase with zinc finger 2)
- ISG20 (interferon stimulated exonuclease gene 20)
- MYG1 (MYG1 exonuclease)
- NLRP4 (NLR family pyrin domain containing 4)
- NOCT (nocturnin)
- PAN3 (poly(A) specific ribonuclease subunit PAN3)
- PARN (poly(A)-specific ribonuclease)
- PDE12 (phosphodiesterase 12)
- PNLDC1 (PARN like ribonuclease domain containing exonuclease 1)
- PNPT1 (polyribonucleotide nucleotidyltransferase 1)
- POLRMT (RNA polymerase mitochondrial)
- REXO2 (RNA exonuclease 2)
- TOE1 (target of EGR1, exonuclease)
- USB1 (U6 snRNA biogenesis phosphodiesterase 1)
- XRN2 (5'-3' exoribonuclease 2)

Set: 3'-5'-RNA exonuclease activity
Link: http://amigo.geneontology.org/amigo/term/GO:0000175
